Organism: Mus musculus
Source: Alliance of Genome Resources disease annotations
Evidence codes: IEA electronic annotation

Associated genes (1):
- Cyfip2 (cytoplasmic FMR1 interacting protein 2): implicated via orthology, IEA based on CYFIP2 (Hsa)

Disease: developmental and epileptic encephalopathy 65
A developmental and epileptic encephalopathy characterized by onset in the first months to years of life of various types of intractable seizures, severe to profound psychomotor developmental delay, and mild facial dysmorphism that has material basis in heterozygous mutation in the CYFIP2 gene on chromosome 5q33.
Identifier: DOID:0080430
Synonyms: CYFIP2-related condition; CYFIP2-RELATED NEURODEVELOPMENTAL DISORDER; DEE65; early infantile epileptic encephalopathy 65; EIEE65
Parent terms: is a early infantile epileptic encephalopathy; is a autosomal dominant disease; is a developmental and epileptic encephalopathy
